Disease: NEURODEVELOPMENTAL DISORDER WITH OR WITHOUT SEIZURES AND GAIT ABNORMALITIES
Species: Rattus norvegicus
Database: Rat Genome Database disease ontology annotations
Description: An autosomal dominant disorder characterized by global developmental delay apparent from infancy or early childhood, resulting in variable intellectual disability that can range from profound with absent speech to mild with an ability to attend special schools. Most affected individuals show irritability, stiffness, and hypertonia early in life, which progresses to spasticity and impaired gait later. (OMIM)
Identifier: DOID:9009124
Synonyms: GRIA4-related condition; NEDSGA
Parent terms: is a Neurodevelopmental Disorders
Evidence codes: ISO sequence orthology

Genes annotated directly (1):
- Gria4 (glutamate ionotropic receptor AMPA type subunit 4): ISO from OMIM; ISO from ClinVar PMID:25741868
